Organism: Saccharomyces cerevisiae S288C
Source: Saccharomyces Genome Database phenotype annotations

Genes whose perturbation gives this phenotype (8):
- CUP1-1 (metallothionein CUP1-1): overexpression, classical genetics, increased tolerance to cadmium in liquid media; synergistic tolerance when co-expressed with episoma PMID:34335494; overexpression, systematic mutation set, increased tolerance to cadmium on agar medium PMID:34335494
- PPH21 (phosphoprotein phosphatase 2A catalytic subunit PPH21): overexpression, classical genetics, increased tolerance to cadmium in liquid media PMID:34335494; overexpression, systematic mutation set, increased tolerance to cadmium on agar medium PMID:34335494
- CAD1 (Cad1p): overexpression, classical genetics, increased tolerance to cadmium in liquid media; higher tolerance when integrated CAD1 is co-expresse PMID:34335494; overexpression, systematic mutation set, increased tolerance to cadmium on agar medium PMID:34335494
- CUP1-2 (metallothionein CUP1-2): overexpression, classical genetics, increased tolerance to cadmium in liquid media; synergistic tolerance when co-expressed with episoma PMID:34335494; overexpression, systematic mutation set, increased tolerance to cadmium on agar medium PMID:34335494
- NRG1 (transcriptional regulator NRG1): overexpression, classical genetics, increased tolerance to cadmium in liquid media; higher tolerance when integrated NRG1 is co-expresse PMID:34335494; overexpression, systematic mutation set, increased tolerance to cadmium on agar medium PMID:34335494
- QCR6 (ubiquinol--cytochrome-c reductase subunit 6): overexpression, classical genetics, increased tolerance to cadmium in liquid media PMID:34335494
- BMH1 (14-3-3 family protein BMH1): overexpression, classical genetics, increased tolerance to cadmium in liquid media PMID:34335494
- CRS5 (pseudo): overexpression, classical genetics, increased tolerance to cadmium in liquid media; synergistic tolerance when co-expressed with episoma PMID:34335494; overexpression, systematic mutation set, increased tolerance to cadmium on agar medium PMID:34335494

Phenotype: metal resistance: increased (cadmium nitrate)
Parent terms: is a metal resistance: increased
